microRNA set: Gtf2h3
Species: Mus musculus
Database: miEAA, NPInter mature

microRNAs (17):
- mmu-miR-143-3p
- mmu-miR-582-3p
- mmu-miR-125b-2-3p
- mmu-miR-883a-3p
- mmu-miR-125a-3p
- mmu-miR-290a-3p
- mmu-miR-511-5p
- mmu-miR-1981-5p
- mmu-miR-351-5p
- mmu-miR-670-3p
- mmu-miR-292a-3p
- mmu-miR-494-3p
- mmu-miR-1971
- mmu-miR-293-3p
- mmu-miR-345-3p
- mmu-miR-1958
- mmu-miR-872-3p
